Organism: Homo sapiens
Source: Enrichr library Enrichr Users Contributed Lists 2020
Set type: gene lists contributed by users
Resource: https://maayanlab.cloud/Enrichr

Genes (380):
ABI2, ACER1, ACOT11, ACOX3, ADAMTS12, ADAMTS5, AGO3, AGPAT3, AHCYL1, AK7, AKNA, AKT3, ALDOC, ANK3, ANKS1B, ANO5, ARHGAP33, ARHGEF5, ASB17, ATP13A2, AVL9, AVPR2, BAHCC1, BBS7, BCDIN3D,
C8orf44-SGK3, CA11, CACNA1G, CADPS, CASP8, CATSPERT, CCDC158, CCNE2, CD274, CD47, CDC50A, CDK16, CDKL1, CDKL3, CELF2, CENPN, CEP70, CEPT1, CFTR, CHRFAM7A, CHRNA7, CISD2, CLDND1, CLEC2D, CLTRN,
CNPY2, COA3, COL4A1, COL8A1, COMMD3, COPG2, CPSF3, CSH1, CSH2, CSHL1, CSNK1A1, CTSB, CTXND1, CYP11A1, CYP1B1, DNAAF19, DNAJC10, DNAJC3, DNAJC5, DNM1, DPH6, DUSP19, EEPD1, EFEMP2, EHD3,
ELK4, EPHA5, ERCC1, ETNK1, F5, FAM187A, FAM78B, FEN1, FGF7, FGR, FHOD1, FKBP11, FLAD1, GATB, GET3, GH1, GH2, GLS, GNGT1, GOSR2, GP5, GPCPD1, GPHN, GPM6A, GPR132,
GTF2H4, HBA1, HBA2, HECTD2, HIKESHI, HILPDA, HIP1, HMGA2, HSFY1, HSFY2, HSPA1A, HSPA1B, HYPK, ID4, IER5, IFNA1, IFNA10, IFNA13, IFNA14, IFNA16, IFNA17, IFNA2, IFNA21, IFNA4, IFNA5,
IFNA6, IFNA7, IFNA8, IFT70A, IFT70B, IGKC, ILRUN, ING3, IRF5, IRF9, ITCH, ITGB1, ITSN1, KAT6A, KDM5B, KIFAP3, KLK1, KRT18, KRTAP2-1, KRTAP2-2, KRTAP2-3, KRTAP2-4, LANCL1, LCTL, LHX2,
LHX9, LPAR6, LPCAT2, LPP, LRRC41, LRRC43, LSMEM1, LXN, M1AP, MAN1C1, MAP3K3, MAP3K7, MED28, MED7, MEIOB, METTL15, METTL15P1, MICAL2, MICAL3, MITF, MMP28, MRO, MRPL39, MRPL4, MRPS14,
MRPS31, MRPS5, MTF2, MTMR12, MTSS2, MYCBP2, MYO3B, MYOF, N4BP2L1, NAA25, NAA30, NAB1, NAPA, NCK2, NEIL1, NIPAL2, NLRP12, NOL4, NOL4L, NOP56, NPC1L1, NPHP1, NR2F2, NR3C2, NT5DC2,
NUDT3, NUDT9, NUMA1, NUP50, OPTN, P2RY2, PAPOLA, PARVA, PCBP2, PCDHB16, PDGFD, PGAP1, PGLS, PGRMC1, PHF20L1, PHF8, PHYKPL, PIK3CA, PITX2, PKHD1, PNISR, PNLIP, POLK, PPDPF, PPP1R15A,
PPP1R9A, PRR5, PRSS8, PRXL2B, PSMD14, PSME3, PTPRZ1, PUDP, PYGB, RAB14, RADX, RALYL, RARS2, RASSF4, RBBP6, RCC1L, RELT, REPS1, REXO2, RHOF, RINT1, RMP64, RPP30, RPS27L, RPS6KA4,
RTTN, RUNX2, SALL3, SAMD12, SAXO6, SCARA5, SCEL, SCUBE2, SDC2, SDHAF2, SEL1L, SELENOP, SERF2, SERPINB5, SESN3, SESTD1, SETDB2, SF3A1, SGK3, SH3GLB2, SIM2, SKAP2, SLC10A7, SLC17A7, SLC22A17,
SLC25A43, SLC4A4, SLC7A6OS, SLC8A1, SLC9A1, SLC9D1, SMAD4, SMARCA4, SMYD1, SNCAIP, SNRNP200, SNRPN, SNURF, SOX5, SPAG16, SPATA31E1, SPTBN4, SREBF1, SRPX2, SRSF7, SSTR2, STIM2, STRN3, STYXL1, SUGP1,
SUN1, SURF1, SYN2, TAC3, TBX18, TEAD4, TKTL1, TLCD2, TMCO1, TMEM183A, TMEM183BP, TMEM218, TMEM33, TMEM41B, TNFRSF12A, TNFRSF21, TPH2, TPM1, TRAPPC10, TRIM44, TRIM68, TRIML2, TRIO, TRPC6, TTC23,
TTC28, TTC38, TTLL9, UBAP1L, UBE2D3, UBE2F, UGT1A1, UGT1A10, UGT1A3, UGT1A4, UGT1A5, UGT1A6, UGT1A7, UGT1A8, UGT1A9, USP31, USP40, USP53, USP6NL, UTP25, VAMP4, VAPA, VPS13C, WDFY4, WDR19,
WNT10B, WTAP, YIF1B, YIPF6, ZBTB10, ZBTB38, ZBTB7A, ZC3H4, ZMIZ2, ZMYM3, ZNF117, ZNF169, ZNF221, ZNF239, ZNF24, ZNF280D, ZNF284, ZNF490, ZNF595, ZNF704, ZNF708, ZNF716, ZNF718, ZNF726, ZNF728,
ZNF732, ZNF880, ZNF90, ZSCAN4, ZUP1

Gene list: Oocyte Maturation
